Organism: Sus scrofa
Source: Gene Ontology annotations
Aspect: molecular function
Evidence codes: IEA electronic annotation

Genes annotated directly (2):
- NAA10 (N-alpha-acetyltransferase 10, NatA catalytic subunit): contributes to, IEA | enables, IEA
- NAA15 (N-alpha-acetyltransferase 15, NatA auxiliary subunit): contributes to, IEA

Genes annotated directly: enables, IEA (28):
KAT2B, NATD1, GNPNAT1, A0A287BSV4, LOC100518330, SPHK1, NAT14, NAT10, NAT9, NAA11, ELP3, NAA20, ESCO1, NAA40, CREBBP, NAGS, A0A480RQR3, ATAT1, HYAL1, ASPNAT, EP300, NAA50, KAT2A, NAT8, NAA60,
LOC100511540, KAT14, NAA30

Further genes annotated to more specific terms (51):
A0A287BPL9, ACAA1, ACAA2, ACAT1, ACAT2, ACRBP, ATF2, BLOC1S1, BRD1, BRPF3, CASD1, CHAT, CLOCK, CRAT, DLAT, ESCO2, FASN, GCAT, GNPAT, GTF2B, GTF3C4, HADHB, HAT1, HGSNAT, IFNB1,
ING3, JADE1, KAT5, KAT6A, KAT6B, KAT7, KAT8, LCAT, LOC100154844, LPCAT1, LPCAT2, LPCAT4, MCM3AP, MEAF6, NCOA1, NCOA3, P14610, PAFAH1B2, PAFAH1B3, PDHX, SAT1, SAT2, SMARCE1, TAF10, TAF9,
USP22

GO term: acetyltransferase activity
Catalysis of the transfer of an acetyl group to an acceptor molecule.
Identifier: GO:0016407
Synonyms: acetylase activity
Parent terms: is a acyltransferase activity, transferring groups other than amino-acyl groups
Child terms with annotated genes: N-acetyltransferase activity (55); O-acetyltransferase activity (8); S-acetyltransferase activity (3); C-acetyltransferase activity (7); platelet-activating factor acetyltransferase activity (3); tRNA uridine(34) acetyltransferase activity (1)
